# HNF1B (HNF1 homeobox B)

Organism: Homo sapiens
Source: TFLink, small-scale evidence

Targets (5):
- FXYD2 (FXYD domain containing ion transport regulator 2): chromatin immunoprecipitation assay, inferred by curator [GTRD, ReMap, TRRUST]; PMID 29087512, 29126285, 27924024, 24204001
- FOLR1 (folate receptor alpha): chromatin immunoprecipitation assay, electrophoretic mobility shift assay, inferred by curator [GTRD, HTRI]; PMID 27924024, 22900683, 12566316
- INS (insulin): inferred by curator [TFactS_via_DoRothea]; PMID 10491332, 22761861
- MMP7 (matrix metallopeptidase 7): chromatin immunoprecipitation assay, inferred by curator [GTRD, ReMap, TFactS_via_DoRothea]; PMID 22761861, 12851697, 29126285, 27924024
- UMOD (uromodulin): inferred by curator [TRRUST]; PMID 18846391, 29087512
